Gene list: Central hypothyroidism
Species: Homo sapiens
Database: Enrichr library DisGeNET
Set type: genes associated with a disease
Resource: https://www.disgenet.org

Genes (19):
- POU1F1 (POU class 1 homeobox 1)
- SLC30A10 (solute carrier family 30 member 10)
- LHX4 (LIM homeobox 4)
- LHX3 (LIM homeobox 3)
- PRL (prolactin)
- TSHB (thyroid stimulating hormone subunit beta)
- TRH (thyrotropin releasing hormone)
- IGF1 (insulin like growth factor 1)
- IGSF1 (immunoglobulin superfamily member 1)
- XPR1 (xenotropic and polytropic retrovirus receptor 1)
- HESX1 (HESX homeobox 1)
- IGFBP3 (insulin like growth factor binding protein 3)
- PROP1 (PROP paired-like homeobox 1)
- DEPP1 (DEPP autophagy regulator 1)
- DMXL2 (Dmx like 2)
- NIN (ninein)
- KATNIP (katanin interacting protein)
- TRHR (thyrotropin releasing hormone receptor)
- GH1 (growth hormone 1)
